fatty acid beta-oxidation using acyl-CoA oxidase (GO:0033540)
Caenorhabditis elegans, WormEnrichr library Coexpression Predicted GO Biological Process 2018

Set type: genes predicted for the term from their co-expression with genes already linked to it

Genes (199):
nduf-9, apy-1, prdh-1, acaa-2, C01B10.3, zipt-13, mdh-1, vha-6, sdha-1, sptl-1, sma-5, strt-10, bckd-1B, hyl-2, rpsa-1, dpy-13, acox-3, ech-5, tpi-1, aman-3, gta-1, itr-1, ldp-1, ptr-18, aat-4,
C05C8.7, pcp-1, F32H5.1, unc-27, aagr-1, haao-1, mans-2, spl-1, asp-3, inx-16, asg-2, gtl-1, acox-1.1, asp-2, ctl-2, csq-1, kat-1, fshr-1, tnt-2, Y47G6A.19, acox-1.2, dpy-5, rpl-6, eelo-2, tmem-135,
T04B8.5, gba-1, sqt-1, gly-4, ctsa-2, gob-1, C14H10.3, grd-5, srdh-1, nhx-9, Y16B4A.2, prx-13, prx-11, K12H4.7, bar-1, pgp-3, elo-5, K02F3.2, ptr-1, pcp-2, acly-1, vha-4, R102.4, nkb-3, let-754,
dpyd-1, cpr-5, amt-4, pbo-4, alp-1, slc-36.2, unc-52, T16G12.1, fbl-1, asp-5, nhx-8, gas-1, nas-37, oatr-1, lev-11, adt-2, C38H2.2, AC3.5, bli-3, catp-7, dhs-28, mrp-3, tdo-2, ZC434.9, fut-8,
pah-1, Y32F6B.1, B0303.11, R09F10.1, daf-22, elo-6, nep-2, cpt-2, pcp-3, gba-4, nhx-2, C18B2.5, hpd-1, bcat-1, cyp-35A2, vha-5, srf-3, mlc-1, gly-5, pmt-1, fat-6, Y47G6A.5, vha-16, smp-2, R07E3.1,
pmt-2, daf-9, ctsa-1.2, mxl-3, vha-12, nspg-6, rol-6, abhd-3.2, acox-1.6, bas-1, fozi-1, pcp-4, him-4, gcp-2.1, dhcr-24, ltah-1.2, cpz-2, cyp-33C9, atad-3, lonp-2, acs-1, vha-20, pept-1, gpd-2, ctsa-1.1,
kcc-1, nhr-80, Y32F6A.4, acl-7, cpr-4, Y7A5A.1, ace-2, trak-1, mlt-7, ctsa-3.1, tufm-1, Y38F2AR.12, act-5, B0395.3, vab-19, cpna-1, erm-1, aagr-2, elo-3, klf-1, F09E5.3, fce-1, nuo-5, dpy-8, kcc-2,
catp-5, cept-1, C26B9.5, cpt-5, abt-4, gon-1, cnnm-2, haf-9, got-1.2, nekl-3, asb-2, gsnl-1, unc-54, rhr-1, sqt-2, C31H5.6, F35C8.5, hacl-1, elo-2, acox-1.4, C45E5.1, F56F10.1, zipt-2.1, haf-4
